GO term: invasive growth in response to glucose limitation
Species: Candida tropicalis MYA-3404
Database: Gene Ontology annotations
Description: A growth pattern exhibited by budding haploid cells under certain growth conditions, in which cells retain the typical axial budding pattern of haploids, but become elongated and fail to separate after division; during growth on a solid substrate, this results in penetration of cells into the agar medium. An example of this process is found in Saccharomyces cerevisiae.
Identifier: GO:0001403
Parent terms: is a invasive filamentous growth
Aspect: biological process
Evidence codes: IEA electronic annotation

Genes annotated directly: acts upstream of or within, IEA (6):
- AHR1 (Zn(II)2Cys6 transcription factor AHR1)
- ASC1 (40S ribosomal protein RACK1)
- CDC14 (phosphoprotein phosphatase)
- CPH1 (homeodomain family transcription factor)
- GAL10 (bifunctional UDP-glucose 4-epimerase/aldose 1-epimerase)
- HSL1 (protein kinase)
